Organism: Homo sapiens
Source: miEAA, miRTarBase mature

microRNAs (49):
- hsa-miR-1-3p
- hsa-miR-1237-5p
- hsa-miR-124-3p
- hsa-miR-1343-5p
- hsa-miR-138-5p
- hsa-miR-148b-3p
- hsa-miR-1908-5p
- hsa-miR-218-5p
- hsa-miR-222-3p
- hsa-miR-2467-3p
- hsa-miR-30a-5p
- hsa-miR-30b-5p
- hsa-miR-30c-5p
- hsa-miR-30d-5p
- hsa-miR-30e-5p
- hsa-miR-3126-5p
- hsa-miR-3150b-3p
- hsa-miR-3180
- hsa-miR-3180-3p
- hsa-miR-3196
- hsa-miR-3937
- hsa-miR-3960
- hsa-miR-4328
- hsa-miR-4488
- hsa-miR-4530
- hsa-miR-455-3p
- hsa-miR-4697-5p
- hsa-miR-4706
- hsa-miR-4749-5p
- hsa-miR-4784
- hsa-miR-583
- hsa-miR-6090
- hsa-miR-625-5p
- hsa-miR-6516-5p
- hsa-miR-663a
- hsa-miR-6772-5p
- hsa-miR-6777-5p
- hsa-miR-6787-5p
- hsa-miR-6816-5p
- hsa-miR-6873-5p
- hsa-miR-6875-5p
- hsa-miR-6889-5p
- hsa-miR-8072
- hsa-miR-877-3p
- hsa-miR-922
- hsa-miR-92b-3p
- hsa-miR-92b-5p
- hsa-miR-935
- hsa-miR-939-5p

microRNA set: GNAI2
